Organism: Homo sapiens
Source: miRecords validated targets

Validated targets (7):
- ATM (ATM serine/threonine kinase): PMID 20617180
- ATXN1 (ataxin 1): PMID 18758459
- EZH2 (enhancer of zeste 2 polycomb repressive complex 2 subunit): PMID 19008416, 20478051
- ICOS (inducible T cell costimulator): PMID 18172933
- MCL1 (MCL1 apoptosis regulator, BCL2 family member): PMID 19155302
- MYCN (MYCN proto-oncogene, bHLH transcription factor): PMID 14697198
- PTGS2 (prostaglandin-endoperoxide synthase 2): PMID 19133256

microRNA: hsa-miR-101
